# TG(24:1(15Z)/18:2(9Z,12Z)/20:4(5Z,8Z,11Z,14Z))

Organism: Homo sapiens
Source: Harmonizome dataset HMDB Metabolites of Enzymes
Set type: metabolite
Association: protein-metabolite associations by manual literature curation
Measurement: association by literature curation

Genes (34):
- PLB1 (phospholipase B1)
- APOE (apolipoprotein E)
- LIPG (lipase G, endothelial type)
- APOC3 (apolipoprotein C3)
- PNLIPRP1 (pancreatic lipase related protein 1)
- MOGAT2 (monoacylglycerol O-acyltransferase 2)
- LIPC (lipase C, hepatic type)
- SLC27A1 (solute carrier family 27 member 1)
- MOGAT1 (monoacylglycerol O-acyltransferase 1)
- CPT1B (carnitine palmitoyltransferase 1B)
- PNPLA4 (patatin like domain 4, phospholipase and triacylglycerol lipase)
- LIPE (lipase E, hormone sensitive type)
- APOA1 (apolipoprotein A1)
- PNLIP (pancreatic lipase)
- APOB (apolipoprotein B)
- MOGAT3 (monoacylglycerol O-acyltransferase 3)
- DGAT2 (diacylglycerol O-acyltransferase 2)
- LIPA (lipase A, lysosomal acid type)
- CEL (carboxyl ester lipase)
- PNLIPRP2 (pancreatic lipase related protein 2 (gene/pseudogene))
- PNPLA3 (patatin like domain 3, 1-acylglycerol-3-phosphate O-acyltransferase)
- LPL (lipoprotein lipase)
- CPT2 (carnitine palmitoyltransferase 2)
- DGAT1 (diacylglycerol O-acyltransferase 1)
- CD36 (CD36 molecule (CD36 blood group))
- MTTP (microsomal triglyceride transfer protein)
- LIPF (lipase F, gastric type)
- APOA4 (apolipoprotein A4)
- CPT1A (carnitine palmitoyltransferase 1A)
- P4HB (prolyl 4-hydroxylase subunit beta)
- APOA5 (apolipoprotein A5)
- MGLL (monoglyceride lipase)
- CES1 (carboxylesterase 1)
- CETP (cholesteryl ester transfer protein)

Link: http://www.hmdb.ca/metabolites/HMDB52162
